Organism: Mus musculus
Source: Enrichr library COVID-19 Related Gene Sets 2021
Set type: gene sets from coronavirus studies: infection signatures, host interactors and screen hits
Resource: https://maayanlab.cloud/covid19/

Genes (448):
Ablim1, Acap1, Acin1, Actn1, Actr2, Actr3, Adcy7, Adgre5, Ahnak, Ak2, Akap13, Akap8, Akna, Alas2, Anapc5, Ankrd11, Anp32b, Anxa6, Apbb1ip, Arap1, Arf5, Arf6, Arhgap30, Arhgap4, Arhgap45,
Arhgef1, Arhgef18, Arpc4, Arpc5, Arpc5l, Arrb2, Atf4, Atp1b3, Atp2a3, Atp6v0b, Aup1, Axl, B4galnt1, Bank1, Baz1b, Baz2a, Bin2, Blk, Blnk, Bnip3l, Brd2, Brk1, Btg1, Btg2, Btla,
Bzw1, Calm3, Cbl, Cbx3, Ccdc88c, Ccnd2, Ccni, Ccnl2, Cd19, Cd2, Cd22, Cd37, Cd47, Cd55, Cd74, Cd79b, Cd81, Cdc42, Cdc42se1, Cdc42se2, Chd2, Chd3, Chd4, Chst3, Ciita,
Clec2d, Clic4, Clk1, Clta, Cmtm6, Cnbp, Col1a1, Col1a2, Col3a1, Cox7a2l, Crlf3, Csde1, Csk, Csrp1, Ctnnb1, Ctsh, Cxcr4, Cyb561a3, Cyfip2, Cyth1, Cyth4, Dbnl, Dcaf7, Ddit4, Ddx17,
Ddx39b, Ddx3x, Ddx5, Ddx6, Cr2, Dek, Dgka, Dgkd, Dhx15, Dhx9, Diaph1, Dnajc7, Dock10, Dock2, Dock8, Dok3, Dstn, Dync1h1, Edem1, Eef1a1, Eef1b2, Eef1g, Eef2, Ehmt2, Eif1,
Eif3a, Eif3e, Eif3f, Eif3h, Eif4a2, Eif4b, Eif4ebp2, Eif4g2, Eif4h, Eif5, Elk4, Emg1, Epn1, Erbin, Esyt1, Etnk1, Ets1, Evl, Ewsr1, Ezr, Fam107b, Fam111a, Fam120a, Fam168b, Fau,
Fchsd2, Fgfr1op2, Fkbp8, Fmnl1, Gdi1, Gdi2, Gimap1, Gimap4, Gimap6, Gimap8, Glul, Gnb1, Gpbp1l1, Gpsm3, Gpx4, Gramd1a, Grap, Grb2, Grk2, Grk6, Hcls1, Hdgf, Hectd1, Hipk1, Hnrnpa0,
Hnrnpa1, Hnrnpa2b1, Hnrnpa3, Hnrnpc, Hnrnph1, Hnrnpk, Hnrnpl, Hnrnpm, Hnrnpu, Hnrnpul1, Hnrnpul2, Huwe1, Hvcn1, Ifngr1, Ikzf1, Ikzf3, Il10ra, Inpp5d, Iqgap1, Itga4, Itgal, Itgb1, Itgb7, Itm2c, Itpkb,
Ivns1abp, Jak1, Jpt1, Jund, Kat6a, Kif21b, Klf2, Klhl6, Kmt2d, Kpnb1, Laptm5, Lat, Lax1, Lbh, Lck, Leng8, Limd1, Limd2, Lnpep, Lrrk2, Lsm14a, Lsp1, Ltb, Luc7l2, Lyn,
Macf1, Mafb, Man2b1, Map3k1, Map4k1, Map4k2, Mapkapk2, Marcks, Mat2a, Maz, Mbnl1, Mcl1, Mki67, Mknk2, Mlec, Mob1a, Morf4l1, Mrfap1, Ms4a1, Msn, Mta2, Mycbp2, Myh9, Myo1c, Myo1g,
Nap1l1, Ncf1, Nckap1l, Ndufs2, Nfkb1, Nfkbia, Nfkbie, Nono, Nop53, Nop56, Notch2, Nsd1, Nucks1, Nucleolin, Numa1, Nxf1, Oaz1, Oga, Ogt, Pabpc1, Pabpn1, Papola, Parp1, Parvg, Pax5,
Pdcd4, Pik3cd, Pik3r1, Pkn1, Plcg2, Plekha2, Pnisr, Pnrc1, Pnrc2, Polr2a, Ppp1cc, Ppp1r15b, Ppp1r9b, Ppp2r5a, Ppp4c, Ppp6r1, Prkar1a, Prkcb, Prkcd, Prpf38b, Prr13, Prrc2a, Prrc2c, Psme3, Ptbp3,
Ptk2b, Ptp4a2, Ptpa, Ptpn1, Ptprc, Ptprcap, Ranbp2, Rap1a, Rapgef1, Rasa3, Rasal3, Rbm3, Rbm39, Rbm5, Rcc2, Rhoa, Ripor2, Rnf10, Rock1, Rpl13a, Rpl17, Rpl22l1, Rpl3, Rpl35, Rpl4,
Rpl5, Rpl7, Rpl9, Rps14, Rps19, Rps24, Rps27a, Rps3, Rps4x, Rps5, Rps6, Rps9, Rrbp1, Rrp1, Rsrp1, Rtcb, S100a4, S1pr1, Samd9l, Saraf, Sash3, Sat1, Sbf1, Sdc3, Sdc4,
Selenop, Selenot, Selenow, Sell, Sla, Serinc3, Serp1, Setd2, Sf3b1, Sf3b2, Sf3b3, Sfpq, Sh3bp5, Shisa5, Sipa1, Slc39a7, Slc40a1, Slc44a2, Smap2, Smc4, Smg1, Snn, Snrnp70, Snx5, Son,
Sorl1, Sp100, Sp110, Spib, Spn, Spop, Sptan1, Sptbn1, Srrm2, Srrt, Srsf1, Srsf2, Srsf3, Srsf5, Srsf6, Srsf7, Ssb, Ssr3, Stat6, Stk10, Stk17b, Stk4, Sumo1, Sun2, Swap70,
Syk, Tap2, Tardbp, Tax1bp1, Tbc1d10c, Tcf25, Tent5c, Tmbim6, Tmem123, Tmem131l, Tmsb10, Tmsb4x, Tnfrsf13c, Tpm3, Tpm4, Tpr, Tpt1, Tra2a, Traf3ip3, Tram1, Trim28, Trir, Tsc22d3, Tspan13, Tut4,
Txnip, U2af2, Uba7, Ubr4, Ucp2, Unc93b1, Uqcrh, Usp7, Utrn, Vasp, Vav1, Vsir, Wdfy4, Wdr26, Wnk1, Xrn2, Ywhab, Ywhag, Ywhaz, Zc3hav1, Zdhhc18, Zfp36l1, Zfp36l2

Gene list: 500 genes down-regulated by MHV-A59 in murine spleen cells from GSE146074 5d
Study: GSE146074
